# response to Gram-positive bacterium

Organism: Canis lupus familiaris
Source: Gene Ontology annotations
Aspect: biological process
Evidence codes: IEA electronic annotation

Any process that results in a change in state or activity of a cell or an organism (in terms of movement, secretion, enzyme production, gene expression, etc.) as a result of a stimulus from a Gram-positive bacterium.

Genes annotated directly (2):
- AP3B1 (adaptor related protein complex 3 subunit beta 1): involved in, IEA
- NFKBIZ (NFKB inhibitor zeta): involved in, IEA

Identifier: GO:0140459
Parent terms: is a response to bacterium
